Organism: Rattus norvegicus
Source: miEAA, GO Annotations indirect mature

microRNAs (4):
- rno-miR-342-3p
- rno-miR-132-3p
- rno-miR-290
- rno-miR-150-5p

microRNA set: regulation of respiratory gaseous exchange by nervous system process (GO:0002087)
